Set: PMC2864813__F4a
Species: Homo sapiens
Database: Harmonizome dataset PFOCR Pathway Figure Associations 2024
Description: Substance P in Polymicrobial Sepsis: Molecular Fingerprint of Lung Injury in Preprotachykinin-A-/- Mice (Pathway Figure Optical Character Recognition, )
Study: PMC2864813
Link: https://pfocr.wikipathways.org/figures/PMC2864813__F4a.html
Set type: pathway
Association: protein-pathway associations extracted from figures in published literature
Measurement: association by literature curation

Genes (14):
CCL13 S100A9 S100A8 CCR1 FPR1 MMP9 PLAU LCN2 IL1RN MMP8 PTPN11 SOCS3 SAA2 IL1B
